Organism: Homo sapiens
Source: Enrichr library DisGeNET
Set type: genes associated with a disease
Resource: https://www.disgenet.org

Genes (19):
- RREB1 (ras responsive element binding protein 1)
- UFD1 (ubiquitin recognition factor in ER associated degradation 1)
- GP1BB (glycoprotein Ib platelet subunit beta)
- RORC (RAR related orphan receptor C)
- DCLRE1C (DNA cross-link repair 1C)
- TBX1 (T-box transcription factor 1)
- NEK9 (NIMA related kinase 9)
- AK2 (adenylate kinase 2)
- G6PC3 (glucose-6-phosphatase catalytic subunit 3)
- RAG1 (recombination activating 1)
- COMT (catechol-O-methyltransferase)
- ARVCF (ARVCF delta catenin family member)
- ATM (ATM serine/threonine kinase)
- PEX5 (peroxisomal biogenesis factor 5)
- RAG2 (recombination activating 2)
- SEC24C (SEC24 homolog C, COPII component)
- IL2RG (interleukin 2 receptor subunit gamma)
- JMJD1C (jumonji domain containing 1C)
- HIRA (histone cell cycle regulator)

Set: Small thymus
